# CD33 splicing modulator 1

Organism: Homo sapiens
Source: Probes & Drugs

Targets (4):
- CHRM1 (cholinergic receptor muscarinic 1): cellular pActivity 6.4
- KCNH2 (potassium voltage-gated channel subfamily H member 2): biochemical pActivity 5.02
- PCSK9 (proprotein convertase subtilisin/kexin type 9): cellular pActivity 5.77
- PDE4D (phosphodiesterase 4D): biochemical pActivity 4.41
